Organism: Drosophila melanogaster
Source: Alliance of Genome Resources curated wild-type expression

Genes expressed here (7):
- crb (crumbs): (third instar larval stage, in situ reporter) PMID:24408434
- Gasp (gasp): (embryonic stage 17, immunohistochemistry) PMID:16469971; (embryonic stage 16, immunohistochemistry) PMID:16469971
- mas (masquerade): (embryonic stage 16, immunohistochemistry) PMID:7851790
- pio (piopio): (embryonic stage, immunohistochemistry) PMID:16339194; (embryonic stage 16, immunohistochemistry)
- serp (serpentine): (embryonic stage 14, immunohistochemistry); (embryonic stage 16, immunohistochemistry); 1 more
- uif (uninflatable): (embryonic stage 16, immunohistochemistry) PMID:22446736
- verm (vermiform): (embryonic stage 16, immunohistochemistry) PMID:19531358; (embryonic stage 16, immunohistochemistry) PMID:22446736; 3 more

Structure: tracheal lumen
Lumen of the trachea.
Identifier: FBbt:00007410
Parent terms: is a anatomical space
